Organism: Homo sapiens
Source: miEAA, NPInter mature

microRNAs (20):
hsa-miR-155-3p hsa-miR-487b-3p hsa-miR-513b-5p hsa-miR-4299 hsa-miR-4282 hsa-miR-3119 hsa-miR-548e-3p hsa-miR-7-2-3p hsa-miR-2114-3p hsa-miR-545-3p hsa-miR-3065-3p hsa-miR-548f-3p hsa-miR-487a-3p hsa-miR-582-3p hsa-miR-154-3p hsa-miR-548g-3p hsa-miR-655-3p hsa-miR-570-3p hsa-miR-548a-3p hsa-miR-29a-3p

microRNA set: KLHL24
